Organism: Homo sapiens
Source: Harmonizome dataset DISEASES Text-mining Gene-Disease Association Evidence Scores
Set type: disease
Association: gene-disease associations from automated text-mining of biomedical literature
Measurement: association by text-mining

Genes (26):
- ALPG (alkaline phosphatase, germ cell)
- ALPP (alkaline phosphatase, placental)
- ALPL (alkaline phosphatase, biomineralization associated)
- NOVA2 (NOVA alternative splicing regulator 2)
- BANF1 (barrier to autointegration nuclear assembly factor 1)
- SLC10A1 (solute carrier family 10 member 1)
- ABCC4 (ATP binding cassette subfamily C member 4 (PEL blood group))
- UGT1A10 (UDP glucuronosyltransferase family 1 member A10)
- UGT1A8 (UDP glucuronosyltransferase family 1 member A8)
- UGT1A5 (UDP glucuronosyltransferase family 1 member A5)
- UGT1A4 (UDP glucuronosyltransferase family 1 member A4)
- UGT1A7 (UDP glucuronosyltransferase family 1 member A7)
- UGT1A9 (UDP glucuronosyltransferase family 1 member A9)
- KITLG (KIT ligand)
- UGT1A6 (UDP glucuronosyltransferase family 1 member A6)
- ABCC3 (ATP binding cassette subfamily C member 3)
- UGT1A1 (UDP glucuronosyltransferase family 1 member A1)
- MLANA (melan-A)
- GOT1 (glutamic-oxaloacetic transaminase 1)
- GOT2 (glutamic-oxaloacetic transaminase 2)
- GGT2P (gamma-glutamyltransferase 2, pseudogene)
- FUT4 (fucosyltransferase 4)
- PIK3C2A (phosphatidylinositol-4-phosphate 3-kinase catalytic subunit type 2 alpha)
- CP (ceruloplasmin)
- SPP1 (secreted phosphoprotein 1)
- ITGAM (integrin subunit alpha M)

Set: pericholangitis
